increased cellular phytosphingosine level
Schizosaccharomyces pombe, PomBase single-locus phenotype annotations

A cell phenotype observed in the vegetative growth phase of the life cycle in which the amount of phytosphingosine measured in a cell is higher than normal.

Identifier: FYPO:0006133
Synonyms: increased cellular phytosphingosine level during vegetative growth
Parent terms: is a increased level of substance in cell during vegetative growth

Genes whose perturbation gives this phenotype (2):
- loz1 (zf-C2H2 type transcription factor): loz1delta (deletion, Other) PMID:28667014
- lac1 (sphingosine N-acyltransferase Lac1): lac1delta (deletion, Substance quantification) PMID:35008733
